iModulon: UC-K12-15 iModulon
Species: Escherichia coli K-12 MG1655
Database: iModulonDB, dataset modulome
Function: Unknown
Category: Unknown
Method: independent component analysis of an RNA expression compendium
Expression variance explained: 0.49%

Member genes:
- yceO (b1058): DUF2770 domain-containing protein YceO
- yfdM (b2356): putative methyltransferase YfdM
- ypjI (b4644): pseudo
